# GBX1 (gastrulation brain homeobox 1)

Organism: Homo sapiens
Source: ChEA3 tissue library, colon
Content: genes co-expressed with the factor in samples of this tissue

Co-expressed genes (300):
B4GALNT1, TAFA3, GABRQ, RP11-451F20.1, PRRT4, MAGEB2, GSTM3P1, MEIOSIN, CDH22, OTX1, PRR23D1, TNNT1, FRMD5, PRR23D2, AC026954.6, ATP4A, M1AP, GTSF1, SHOX2, FBXL16, LHX2, DIRAS1, LMX1B, NKX6-1, CYP24A1,
CHD5, RNF182, ISYNA1, CSH2, KHDC1L, TAF9P3, CTD-2318O12.1, PLAC8L1, STIP1, RBMXL2, ARL14EPL, DKK1, FASN, ABHD10, TMEM221, ANKRD19P, ELFN2, CPNE7, SYT3, SRP68, RASGEF1A, POLR3G, RP11-551L14.7, KCNK13, KCNH3,
KISS1R, POLR2A, RAC3, SLC27A6, HCN4, SLC6A17, ZBED1P1, CSAG3, MAGEA2, CSAG2, CILP2, DNMT1, PTH2, SLC10A4, CRLF1, CGB2, SYTL3, RP11-365F18.6, UBE2O, MAPT, FOXO1B, PWWP3B, GFY, CSF2RBP1, ESPL1,
CGB7, KHSRPP1, HMSD, PAX2, HSP90AB1, TYMS, TEX36, PARP2, ADGRL1, RP11-21I4.3, HOXC9, ICAM5, RANP4, IRX4, TP73, FBXO41, AKAP12, NKX2-8, CTB-60B18.22, SPINDOC, NUP188, UTP4, LARGE2, CACNA1B, MAFG,
PNPLA5, RP11-305F5.2, GABRD, CCDC137, SHISA8, KIFC1, TRIM74, ZBED2, PRMT5, BTG3, TNNI3, TRIM28, FAAHP1, HMGA1P5, CDR2L, KCNJ12, EME1, CBX1, PPRC1, SLC22A31, CCT8, POMGNT2, RP11-11A9.1, DMKN, PPP2R2C,
XRCC6, UNC13A, SLC4A3, TMEM151A, PRAME, NOC2L, RTN4RL1, MKI67, BOP1, CTB-60B18.23, ANKRD11, RTN4RL2, NALF2, ARHGEF10, RP11-496I2.8, VARS1, DDX42, IGF2BP3, PSMD12, SNRNP200, ARHGEF19, PRPF8, DHX30, KCNQ2, CFAP46,
MAGEA3, EXOSC9, KHSRP, RP11-281P11.1, HBE1, UTP18, CCNE1, ASIC1, ZIC2, SMN2, CGB1, SULT4A1, HGS, ALDH1A3, FOXD4L1, GOLGA8K, DNAAF3, EZH2, MYH15, NIPA1, FOXK2, XAB2, TUBB4A, TBCD, RBP7,
SH2D5, AOC2, DDX46, PALM3, MAGEA9, NEIL2, CCDC63, MCMBP, SLC16A8, FOXD4, GUCA1B, SNAPC4, RP1-85D24.1, RP11-788A1.1, ARHGAP39, GNB3, EEF1A2, CHAF1A, RPA1, DUSP4, KIRREL2, MAGEA9B, ACTR5, CRABP2, MDC1,
FTSJ3, GPR3, ALYREF, TIMELESS, AC005237.2, TUBG1, CDCA5, PDP1, LGI3, KREMEN2, BCORL1, LMNB2, FSD1, QSOX2, UHRF1, C1QL4, ZDHHC20P1, TERT, RP11-365P13.6, MTNAP1, C2CD4C, CBX2, GTF3C1, GPAT2, RECQL4,
PKN3, ONECUT3, NLRP2, CACNA2D2, MCIDAS, UBFD1, KPNA2, CCT7, CAD, NME1, LAPTM4B, CDC6, PRMT1, SF3B2, NCAPG, PDCD11, CPNE9, SSRP1, CYP4F22, PITX3, KPNB1, GCSH, NMU, NUP85, MRPS23,
PAK6, CCNP, NLGN2, TGM1, CDT1, KLHL17, INTS2, PSMC5, RUVBL2, FOXC1, MSLNL, DRC4, RAD23B, NACC1, FTLP12, ATAD3A, MICB, ENTR1P1, MEN1, FANCA, SENP3-EIF4A1, MPP3, LYAR, GRIN2D, CTU2,
FAM131C, DBNDD1, MTHFD1L, RP11-381E24.1, MAPK12, FSCN1, UBE2S, SHCBP1, KIF2C, NCAPD3, ATP2A1, RP5-882O7.1, NKX1-2, LRRC39, AP3S1, DHX33, BTRC, CD164L2, PLCXD2, ILF3, LYG1, CDC20, RUMY3, RP11-431K24.2, POP1
